microRNA set: NONHSAG033711
Species: Homo sapiens
Database: miEAA, NPInter mature

microRNAs (6):
hsa-miR-106b-3p, hsa-miR-519d-3p, hsa-miR-106a-3p, hsa-miR-20b-3p, hsa-miR-526b-3p, hsa-miR-93-3p
